cohesin unloader activity
Mus musculus, Gene Ontology annotations

Facilitating a conformational change to unload a cohesin complex from sister chromatids.

Identifier: GO:0140670
Synonyms: cohesin unloading activity
Parent terms: is a catalytic activity, acting on DNA
Aspect: molecular function
Evidence codes: IBA biological aspect of ancestor

Genes annotated directly (2):
- Pds5a (PDS5 cohesin associated factor A): enables, IBA
- Pds5b (PDS5 cohesin associated factor B): enables, IBA
